Organism: Homo sapiens
Source: miEAA, GO Annotations indirect mature

microRNAs (38):
hsa-miR-4695-5p, hsa-miR-3612, hsa-miR-2467-3p, hsa-miR-6736-3p, hsa-miR-6807-5p, hsa-miR-4433a-3p, hsa-miR-4768-3p, hsa-miR-375-3p, hsa-miR-3664-3p, hsa-let-7f-5p, hsa-miR-377-5p, hsa-miR-6516-5p, hsa-miR-1827, hsa-miR-6086, hsa-miR-215-5p, hsa-miR-6840-3p, hsa-miR-20b-3p, hsa-miR-493-3p, hsa-miR-125b-5p, hsa-miR-650, hsa-miR-6804-3p, hsa-miR-6511a-5p, hsa-miR-665, hsa-miR-7977, hsa-miR-4257,
hsa-miR-6499-3p, hsa-miR-5588-3p, hsa-miR-455-3p, hsa-miR-192-5p, hsa-miR-2114-5p, hsa-miR-4267, hsa-miR-199a-5p, hsa-miR-335-5p, hsa-miR-4268, hsa-miR-23a-3p, hsa-miR-29c-3p, hsa-miR-24-3p, hsa-miR-1910-3p

microRNA set: Norrin signaling pathway (GO:0110135)
